# translation release factor activity, codon nonspecific

Organism: Xenopus tropicalis
Source: Gene Ontology annotations
Aspect: molecular function
Evidence codes: IBA biological aspect of ancestor

A translation release factor that is not specific to particular codons; binds to guanine nucleotides.

Genes annotated directly (1):
- mrpl58 (mitochondrial ribosomal protein L58): enables, IBA

Identifier: GO:0016150
Parent terms: is a translation release factor activity
